Disease: autosomal recessive primary microcephaly
Species: Homo sapiens
Database: Rat Genome Database disease ontology annotations
Description: A primary microcephaly characterized by microcephaly present at birth, where the brain is small but has normal architecture, and nonprogressive mental retardation that has material basis in an autosomal recessive mutation.
Identifier: DOID:0070296
Synonyms: MCPH; microcephalia vera; microcephaly vera; primary hereditary microcephaly; true microcephaly
Parent terms: is a autosomal recessive disease; is a primary microcephaly
Child terms with annotated genes: primary autosomal recessive microcephaly 20 (1); primary autosomal recessive microcephaly 21 (1); primary autosomal recessive microcephaly 22 (1); primary autosomal recessive microcephaly 23 (1); primary autosomal recessive microcephaly 24 (1); primary autosomal recessive microcephaly 25 (1); primary autosomal recessive microcephaly 28 (1); primary autosomal recessive microcephaly 29 (1); primary autosomal recessive microcephaly 30 (1); primary autosomal recessive microcephaly 31 (1); primary autosomal recessive microcephaly 15 (1); primary autosomal recessive microcephaly 7 (1); primary autosomal recessive microcephaly 14 (1); primary autosomal recessive microcephaly 5 (2); primary autosomal recessive microcephaly 19 (1); primary autosomal recessive microcephaly 8 (1); primary autosomal recessive microcephaly 13 (1); primary autosomal recessive microcephaly 12 (1); primary autosomal recessive microcephaly 1 (2); primary autosomal recessive microcephaly 3 (1); primary autosomal recessive microcephaly 11 (1); primary autosomal recessive microcephaly 17 (1); primary autosomal recessive microcephaly 16 (1); primary autosomal recessive microcephaly 6 (1); primary autosomal recessive microcephaly 4 (1); primary autosomal recessive microcephaly 9 (1); primary autosomal recessive microcephaly 2 with or without cortical malformations (1); primary autosomal recessive microcephaly 10 (1)
Evidence codes: IAGP association of genotype and phenotype

Genes annotated directly (9):
- MCPH1 (microcephalin 1): IAGP from ClinVar; IAGP from ClinVar PMID:16199547; IAGP from ClinVar PMID:18414213; 4 more
- CDK5RAP2 (CDK5 regulatory subunit associated protein 2): IAGP from ClinVar
- ASPM (assembly factor for spindle microtubules): IAGP from ClinVar; IAGP from ClinVar PMID:16199547; IAGP from ClinVar PMID:18414213; 4 more
- ZNF335 (zinc finger protein 335): IAGP from ClinVar PMID:25741868
- CPAP (centrosome assembly and centriole elongation protein): IAGP PMID:16900296
- KNL1 (kinetochore scaffold 1): IAGP PMID:22983954
- CIT (citron rho-interacting serine/threonine kinase): IAGP from ClinVar PMID:25741868
- WDR62 (WD repeat domain 62): IAGP from ClinVar; IAGP PMID:22308068; IAGP PMID:25303973; 1 more
- TAF13 (TATA-box binding protein associated factor 13): IAGP from ClinVar PMID:25741868

Further genes annotated to more specific terms (21):
- ANKLE2 (ankyrin repeat and LEM domain containing 2)
- BUB1 (BUB1 mitotic checkpoint serine/threonine kinase)
- CDK4 (cyclin dependent kinase 4)
- CDK6 (cyclin dependent kinase 6)
- CENPE (centromere protein E)
- CEP135 (centrosomal protein 135)
- CEP152 (centrosomal protein 152)
- COPB2 (coat protein complex I subunit beta 2)
- KIF14 (kinesin family member 14)
- MFSD2A (MFSD2 lysolipid transporter A, lysophospholipid)
- MFSD8 (major facilitator superfamily domain containing 8)
- NCAPD2 (non-SMC condensin I complex subunit D2)
- NCAPD3 (non-SMC condensin II complex subunit D3)
- NCAPH (non-SMC condensin I complex subunit H)
- NUP37 (nucleoporin 37)
- PDCD6IP (programmed cell death 6 interacting protein)
- PHC1 (polyhomeotic homolog 1)
- RRP7A (ribosomal RNA processing 7 homolog A)
- SASS6 (SAS-6 centriolar assembly protein)
- STIL (STIL centriolar assembly protein)
- TRAPPC14 (trafficking protein particle complex subunit 14)
